Organism: Gallus gallus
Source: Gene Ontology annotations
Aspect: biological process
Evidence codes: IEA electronic annotation

Genes annotated directly (1):
- JAG2 (jagged canonical Notch ligand 2): involved in, IEA

GO term: auditory receptor cell fate commitment
The process in which the cellular identity of auditory hair cells is acquired and determined.
Identifier: GO:0009912
Synonyms: auditory hair cell fate commitment
Parent terms: is a inner ear receptor cell fate commitment; part of inner ear auditory receptor cell differentiation
